GO0097178 ruffle assembly
Homo sapiens, miEAA, miRWalk GO mature

microRNAs (16):
- hsa-miR-101-3p
- hsa-miR-122-5p
- hsa-miR-1226-3p
- hsa-miR-132-3p
- hsa-miR-142-3p
- hsa-miR-155-5p
- hsa-miR-183-5p
- hsa-miR-194-5p
- hsa-miR-222-3p
- hsa-miR-26b-5p
- hsa-miR-30c-5p
- hsa-miR-615-3p
- hsa-miR-652-3p
- hsa-miR-744-5p
- hsa-miR-769-3p
- hsa-miR-96-5p
